Organism: Danio rerio
Source: FishEnrichr library GO Biological Process 2018
Set type: genes annotated to a Gene Ontology biological process

Genes (9):
ankle2, chmp2a, chmp4ba, chmp7, nsfl1c, reep3b, spast, tmpoa, ubxn2a

Set: nuclear envelope reassembly (GO:0031468)
